PMC6754917-4202563.f1.docx-1-ATF3 ATF3
Homo sapiens, Enrichr library Rummagene transcription factors

Study: PMC6754917
Set type: gene sets mined from supplementary tables of open-access papers
Resource: https://rummagene.com/

Genes (61):
ATP5F1E CAPN3 CCL5 CCR2 CD63 BAX CD14 ATP5F1EP2 CDKAL1 CACNA1E CAPN10 CD36 CACNB3 CASP9 CEBPB CCND2 BTC CA2 BCHE CARTPT CACNA1A CDK11B CACNA1B CALCR CDK4
CD38 CDK11A C3 CDK5 BCAT1 CCR5 BDNF CACNA1G BACE1 BECN1 CCL2 CBL ATM CDKN2A CDKN1B CD8A CD4 ATP2A3 BGLAP CACNA1D CAV1 CDKN1C CD40LG ATP5MC1 ATP11B
AVPR1A CACNA1C BSCL2 CBLB CDKN2B ATP10A CAMK1D CCK CAT AXL BCL2
